ubiquitin-like protein ligase binding
Homo sapiens, Gene Ontology annotations

Binding to a ubiquitin-like protein ligase, such as ubiquitin-ligase.

Identifier: GO:0044389
Synonyms: E3 protein ligase binding; small conjugating protein ligase binding
Parent terms: is a enzyme binding
Child terms with annotated genes: ubiquitin protein ligase binding (291)
Aspect: molecular function
Evidence codes: IBA biological aspect of ancestor; IDA direct assay; IEA electronic annotation; IPI physical interaction; ISS sequence or structural similarity

Genes annotated directly (21):
- PRR7 (proline rich 7, synaptic): enables, IPI with FBXW7 PMID:27458189
- CDK5RAP3 (CDK5 regulatory subunit associated protein 3): enables, IDA PMID:20531390; IEA
- PARP9 (poly(ADP-ribose) polymerase family member 9): enables, IPI with DTX3L PMID:28525742; IBA
- DDRGK1 (DDRGK domain containing 1): enables, IPI with UFL1 PMID:25219498; IBA
- PTPRN (protein tyrosine phosphatase receptor type N): enables, IDA PMID:15596545
- DTX3L (deltex E3 ubiquitin ligase 3L): enables, IPI with ITCH PMID:24790097
- STAM (signal transducing adaptor molecule): enables, IPI with DTX3L PMID:24790097
- UBE2C (ubiquitin conjugating enzyme E2 C): enables, IPI with UBE3D PMID:15749827
- JUN (Jun proto-oncogene, AP-1 transcription factor subunit): enables, IPI with FBXW7 PMID:27458189
- ITCH (itchy E3 ubiquitin protein ligase): enables, IPI with DTX3L PMID:24790097
- TRIP4 (thyroid hormone receptor interactor 4): enables, IPI with UFL1 PMID:25219498
- STAT2 (signal transducer and activator of transcription 2): enables, IPI with DCST1 PMID:27782195
- CCNB1 (cyclin B1): enables, IPI with UBE3D PMID:15749827
- H2BC9 (H2B clustered histone 9): enables, IPI with DTX3L PMID:26479788
- XBP1 (X-box binding protein 1): enables, ISS PMID:20408817
- VCP (valosin containing protein): enables, IPI with SYVN1 PMID:16186510
- CEBPB (CCAAT enhancer binding protein beta): enables, IEA
- HGS (hepatocyte growth factor-regulated tyrosine kinase substrate): enables, IPI with DTX3L PMID:24790097
- STAT1 (signal transducer and activator of transcription 1): enables, IPI with DTX3L PMID:26479788
- TLR3 (toll like receptor 3): enables, IEA
- USP13 (ubiquitin specific peptidase 13): enables, IPI with AMFR PMID:24424410

Genes annotated directly: enables, IBA (5):
- SUMO1 (small ubiquitin like modifier 1)
- SUMO1P1 (SUMO1 pseudogene 1)
- SUMO2 (small ubiquitin like modifier 2)
- SUMO3 (small ubiquitin like modifier 3)
- SUMO4 (small ubiquitin like modifier 4)

Further genes annotated to more specific terms (285):
ABCB1, ABI2, ACTG1, ACVR1B, AICDA, AMBRA1, ANKRA2, APBB1, APC, ARIH1, ARRB1, ARRB2, ARRDC1, ASB4, ATP6V0C, ATXN3, AUP1, AXIN1, AXIN2, BAG1, BAG2, BAG4, BAG5, BAG6, BCL10,
BCL2, BECN1, BID, BLZF1, BOK, BRCA1, CACUL1, CACYBP, CALR, CAMLG, CASC3, CASP10, CASP8, CBS, CCDC50, CCT2, CD40, CDKN1A, CDKN1B, CHEK2, CKB, CLU, CRK, CTNNB1, CUL1,
CUL2, CUL3, CUL4A, CUL4B, CUL5, CUL7, CUL9, CXCR4, DAXX, DAZAP2, DBT, DERL1, DET1, DIO2, DNAJA1, DNAJB2, DNM1L, DTX1, EGFR, EGR2, EIF4E2, ELOB, ERBB3, ERLIN1, ERLIN2,
FAF1, FAF2, FANCL, FATE1, FBXO7, FBXW7, FHIT, FOXO1, FZD4, FZD5, FZD6, FZD8, GABARAP, GABARAPL1, GABARAPL2, GABARAPL3, GGN, GLMN, GPI, GPR37, GRIK2, GSK3B, HAPSTR1, HAPSTR2, HDAC6,
HERC2, HIF1A, HLTF, HM13, HSP90AA1, HSP90AB1, HSP90AB3P, HSPA1A, HSPA1B, HSPA1L, HSPA5, HSPA8, HSPA9, HSPBP1, HSPD1, IKBKE, IKBKG, JAG1, JAK1, JKAMP, KCNH2, KCNQ1, KDM4A, LAPTM4B, LAPTM5,
LIMK1, LRPPRC, LTBR, LYN, MAGEA2, MAGEC2, MAP1LC3A, MAP1LC3B, MAP1LC3B2, MAP1LC3C, MAP3K7, MC1R, MC4R, MDM2, MFHAS1, MFN2, MID1, MOAP1, MUL1, MYOD1, NAE1, NDUFS2, NEDD8, NEK6, NFE2L2,
NFKBIA, NGFR, NKD2, NLK, NPLOC4, OTUB1, PA2G4, PACRG, PARP1, PATZ1, PAX6, PCBP2, PDLIM2, PER1, PER3, PIAS1, PIAS2, PIAS4, PINK1, PML, POLR2A, POU5F1, PPARGC1A, PRDX6, PRKAR1A,
PRKAR2A, PRKAR2B, PRKN, PRR5L, PSMA3, PSMD1, PTPN22, PYHIN1, RAD18, RALA, RALB, RB1, RBX1, RELA, RFFL, RHOBTB3, RIGI, RIPK1, RNF186, RNF20, RNF31, RNF34, RNF40, RNF8, RPA2,
RPL11, RPL23, RPL5, RRAGA, RTN4, SCAMP3, SCN5A, SH3KBP1, SHPRH, SKI, SLC25A5, SLC67A1, SLF1, SLF2, SMAD1, SMAD2, SMAD3, SMAD5, SMAD6, SMAD7, SMC6, SMG5, SNCAIP, SNX9, SPART,
SPOP, SPOPL, SQSTM1, STING1, STUB1, STX8, SYT11, TANK, TCP1, TGFBR1, TMBIM6, TNFRSF14, TNFRSF1B, TNK2, TOLLIP, TP53, TPI1, TRAF1, TRAF2, TRAF3, TRAF4, TRAF5, TRIB1, TRIB2, TRIB3,
TRIM28, TRIM37, TRIOBP, TSG101, TUBA1B, TUBB, TXNIP, UBASH3B, UBE2A, UBE2B, UBE2G1, UBE2J1, UBE2J2, UBE2K, UBE2L3, UBE2N, UBE2T, UBE2W, UBOX5, UBXN1, UBXN7, UCHL1, UQCRC1, USP2, USP25,
VCL, WASHC1, WBP1L, WFS1, WRAP53, XRCC5, YOD1, YWHAE, YWHAZ, ZNF675
